Structure: R3_hyp
Species: Caenorhabditis elegans
Database: WormBase anatomy annotations
Description: Male sensory ray 3 hypodermal cell, fuses with other ray hypodermal cells to form the tail seam
Identifier: WBbt:0004795
Parent terms: is a set precursor
Child terms with annotated genes: R3L_hyp (1)

Genes expressed here (4):
- plx-1 (Sema domain-containing protein): WBPaper00005257; WBPaper00013415
- eff-1 (Protein kinase domain-containing protein): WBPaper00005122
- mab-20 (Semaphorin-2A): WBPaper00003939
- dpy-11 (Thioredoxin-related transmembrane protein 1): WBPaper00005177

Further genes annotated to more specific terms (1):
lin-29
